Organism: Homo sapiens
Source: miEAA, miRTarBase mature

microRNAs (59):
hsa-miR-149-3p hsa-miR-3689b-3p hsa-miR-195-5p hsa-miR-450a-1-3p hsa-miR-544b hsa-miR-4478 hsa-miR-4768-3p hsa-miR-4684-5p hsa-miR-3165 hsa-miR-6808-5p hsa-miR-1827 hsa-miR-6893-5p hsa-miR-6883-5p hsa-miR-3929 hsa-miR-30c-1-3p hsa-miR-1273h-5p hsa-miR-215-5p hsa-miR-4728-5p hsa-miR-4293 hsa-miR-744-5p hsa-miR-7106-5p hsa-miR-6787-3p hsa-miR-887-5p hsa-miR-6785-5p hsa-miR-6779-5p
hsa-miR-6765-3p hsa-miR-6884-5p hsa-miR-3622b-3p hsa-miR-6780a-5p hsa-miR-940 hsa-miR-6849-3p hsa-miR-30c-2-3p hsa-miR-3065-3p hsa-miR-485-5p hsa-miR-6799-5p hsa-miR-3913-5p hsa-miR-130b-5p hsa-miR-383-3p hsa-miR-6788-5p hsa-miR-6827-3p hsa-miR-3689c hsa-miR-3622a-3p hsa-miR-7160-5p hsa-miR-3665 hsa-miR-4736 hsa-miR-3613-3p hsa-miR-4433a-3p hsa-miR-30b-3p hsa-miR-192-5p hsa-miR-335-5p
hsa-miR-6513-5p hsa-miR-7162-3p hsa-miR-3122 hsa-miR-4649-3p hsa-miR-125a-5p hsa-miR-6771-3p hsa-miR-665 hsa-miR-340-3p hsa-miR-3689a-3p

microRNA set: CGNL1
